Organism: Danio rerio
Source: Alliance of Genome Resources curated wild-type expression
Aspect: zebrafish anatomy

Genes expressed here (1):
- nr5a2 (nuclear receptor subfamily 5, group A, member 2): (Pharyngula:Prim-5, RNA in situ) PMID:16162335

Structure: slow muscle cell somite 10
A muscle cell that is small, darkly colored, with high lipid and mitochondrial content. Slow muscle cells are located superficial to the fast muscle cell in the myotome of somite 10.
Identifier: ZFA:0001047
Synonyms: slow muscle cells somite 10
Parent terms: is a slow muscle cell; part of myotome somite 10
